Gene set: Angina Pectoris, Variant
Species: Homo sapiens
Database: Enrichr library DisGeNET
Set type: genes associated with a disease
Resource: https://www.disgenet.org

Genes (12):
ABCC9, ADIPOQ, APOE, CLCN1, EDN1, HTR1B, HTR1D, HTR2A, KL, MED23, NOS3, PON1
